Organism: Homo sapiens
Source: Enrichr library Jensen COMPARTMENTS
Set type: proteins located in a subcellular compartment
Resource: http://compartments.jensenlab.org/

Genes (85):
RPS18 VPS72 KRT23 CHRDL2 CACNB4 CFAP410 ME3 FAAH NAB1 TXK ADAMTS2 COL2A1 HOXC6 RNH1 ATPAF1 CACNB3 SPX TGM1 SRI BMPR2 ATP5IF1 CA1 SLC45A2 PHLDA2 ATP11A
UQCRFS1 CYP26A1 BFSP2 PIF1 CDSN MGAM TGM3 CYP24A1 SAMHD1 AKR1C3 MT-CYB TERC MICU1 EFS LMOD1 OXA1L MT-TM NFYB LHB IL2RG NINL FES GPR152 DECR1 WDFY2
ATP5PF PSEN1 TGM4 PDCL3 NFYA SLC27A1 OVGP1 SLC16A8 PRDM10 DRAP1 YJU2B CTDP1 CARS1 TRARG1 YME1L1 RPS2 ETHE1 PGAP3 TRIT1 TGM2 TYRP1 WDTC1 TRNT1 SKIC2 PMS1
ACKR5 MT-TV CAVIN2 ARPP21 CGA CPLX1 SPMAP2 VCP SCX ATP5F1E

Set: Plastid thylakoid membrane
